microRNA set: TAF1B
Species: Homo sapiens
Database: miEAA, miRTarBase mature

microRNAs (21):
hsa-miR-6829-3p hsa-miR-1281 hsa-miR-2276-3p hsa-miR-5571-3p hsa-miR-580-3p hsa-miR-154-5p hsa-miR-6890-3p hsa-miR-6741-3p hsa-miR-5189-3p hsa-miR-4779 hsa-miR-539-5p hsa-miR-651-5p hsa-miR-564 hsa-miR-4638-5p hsa-miR-383-3p hsa-miR-4695-5p hsa-miR-4485-5p hsa-miR-4266 hsa-miR-1304-3p hsa-miR-24-3p hsa-miR-6791-3p
